# hypersensitivity

Organism: Homo sapiens
Source: Harmonizome dataset GAD Gene-Disease Associations
Set type: disease
Association: gene-disease associations curated from genetic association studies
Measurement: genetic association by data aggregation from genome-wide association and other genetic association studies

An immune system disease that is an exaggerated immune response to allergens, such as insect venom, dust mites, pollen, pet dander, drugs or some foods. (Human Disease Ontology, DOID_1205)

Genes (37):
ACP1, ADRB2, CCL2, CCR2, CD14, CYSLTR1, FLG, FNDC3A, GATA3, HCP5, HLA-A, HLA-B, HLA-DRB1, ICOS, IL10, IL10RA, IL18, IL1B, IRAK4, IRF1, LY96, MBL2, MYD88, NOD2, SCGB1A1,
TGFB1, TLR1, TLR10, TLR2, TLR3, TLR4, TLR6, TLR9, TNF, TPSAB1, TPSB2, TRAF6
